Organism: Homo sapiens
Source: Harmonizome dataset GO Biological Process Annotations
Set type: biological process
Association: gene-biological process associations from curated gene annotations
Measurement: association by literature curation

Genes (24):
- AGER (advanced glycosylation end-product specific receptor)
- ANGPT2 (angiopoietin 2)
- ARTN (artemin)
- AZU1 (azurocidin 1)
- CCR4 (C-C motif chemokine receptor 4)
- CDH13 (cadherin 13)
- CXCL12 (C-X-C motif chemokine ligand 12)
- CXCL8 (C-X-C motif chemokine ligand 8)
- F2RL1 (F2R like trypsin receptor 1)
- F3 (coagulation factor III, tissue factor)
- F7 (coagulation factor VII)
- FGF10 (fibroblast growth factor 10)
- IL16 (interleukin 16)
- ITGA2 (integrin subunit alpha 2)
- KDR (kinase insert domain receptor)
- NTF3 (neurotrophin 3)
- NTRK3 (neurotrophic receptor tyrosine kinase 3)
- PRKCA (protein kinase C alpha)
- S1PR1 (sphingosine-1-phosphate receptor 1)
- SCG2 (secretogranin II)
- SMAD3 (SMAD family member 3)
- VEGFA (vascular endothelial growth factor A)
- VEGFC (vascular endothelial growth factor C)
- VEGFD (vascular endothelial growth factor D)

Gene list: regulation of positive chemotaxis
Any process that modulates the frequency, rate or extent of the directed movement of a motile cell or organism towards a higher concentration in a concentration gradient of a specific chemical. (Gene Ontology, GO_0050926)
Link: http://amigo.geneontology.org/amigo/term/GO:0050926
